Compounds and their targets, Probes & Drugs
Organism: Homo sapiens

PD180557: GRM5 (biochemical pActivity 6.94)
PD181642: GRM5 (biochemical pActivity 6.9; cellular pActivity 6.91)
PD180826: GRM5 (biochemical pActivity 7.05; cellular pActivity 8.11)
PD231219: GRM5 (biochemical pActivity 7.0; cellular pActivity 7.05)
PD242766: GRM5 (biochemical pActivity 7.0; cellular pActivity 7.37)
PD243485: GRM5 (biochemical pActivity 7.0; cellular pActivity 7.7)
PD180558: GRM5 (biochemical pActivity 7.11)
PD180959: GRM5 (biochemical pActivity 7.15)
Ethynyl compound 1: GRM5 (biochemical pActivity 7.17; cellular pActivity 7.17)
Pyrazolopyrimidine derivative 6: GRM5 (biochemical pActivity 7.18; cellular pActivity 7.18)
PD241544: GRM5 (biochemical pActivity 7.18; cellular pActivity 7.18)
PD243367: GRM5 (biochemical pActivity 7.19; cellular pActivity 7.7)
PD174475: GRM5 (biochemical pActivity 7.22)
PD180559: GRM5 (biochemical pActivity 7.23)
Pyrazolopyrimidine derivative 3: GRM5 (biochemical pActivity 7.23; cellular pActivity 7.23)
PD180843: GRM5 (biochemical pActivity 7.24)
PD179762: GRM5 (biochemical pActivity 7.28; cellular pActivity 7.28)
Pyrazolopyrimidine derivative 4: GRM5 (biochemical pActivity 7.2; cellular pActivity 7.2)
Diazepinone derivative 3: GRM5 (biochemical pActivity 7.36; cellular pActivity 7.36); GRM1 (biochemical pActivity 7.82; cellular pActivity 7.82)
Pyrazolopyrimidine derivative 5: GRM5 (biochemical pActivity 7.37; cellular pActivity 7.37)
PD181500: GRM5 (biochemical pActivity 7.39; cellular pActivity 7.97)
PD243365: GRM5 (biochemical pActivity 7.3; cellular pActivity 7.52)
Pyrazolopyrimidine derivative 2: GRM5 (biochemical pActivity 7.48; cellular pActivity 7.48)
PD228829: GRM5 (biochemical pActivity 7.4; cellular pActivity 7.52)
PD182093: GRM5 (biochemical pActivity 7.66)
PD243699: GRM5 (biochemical pActivity 7.7; cellular pActivity 7.72)
PD180553: GRM5 (biochemical pActivity 7.82)
Diazepinone derivative 2: GRM5 (biochemical pActivity 7.85; cellular pActivity 7.85); GRM1 (biochemical pActivity 7.82; cellular pActivity 7.82)
PD182377: GRM5 (biochemical pActivity 8.12; cellular pActivity 8.14)
Diazepinone derivative 4: GRM5 (biochemical pActivity 8.15; cellular pActivity 8.15)
PD241933: GRM5 (biochemical pActivity 8.17)
PD179830: GRM5 (biochemical pActivity 8.3)
PD179865: GRM5 (biochemical pActivity 8.3)
ML353 Analog: GRM5 (biochemical pActivity 8.4)
PD174705: GRM5 (biochemical pActivity 8.42; cellular pActivity 8.42)
PD128631: GRM5 (biochemical pActivity 8.49)
PD180554: GRM5 (biochemical pActivity 8.4; cellular pActivity 8.22)
PMID28067079-Compound-98: GRM5 (biochemical pActivity 8.4; cellular pActivity 8.35)
ABP 688: GRM5 (biochemical pActivity 8.55; cellular pActivity 8.62)
PD129286: GRM5 (biochemical pActivity 8.62; cellular pActivity 7.62)
